hairy cell leukemia
Xenopus laevis, Alliance of Genome Resources disease annotations

A chronic lymphocytic leukemia that is characterized by over production of B cells (lymphocytes) by the bone marrow where the B cells appear hairy under a microscope.

Identifier: DOID:285
Synonyms: hairy cell leukemias; Leukemic Reticuloendothelioses; leukemic reticuloendotheliosis
Parent terms: is a chronic lymphocytic leukemia
Evidence codes: IEA electronic annotation

Associated genes (2):
- gpx1.L (glutathione peroxidase 1 L homeolog): implicated via orthology, IEA based on GPX1 (Hsa)
- gpx1.S (glutathione peroxidase 1 S homeolog): implicated via orthology, IEA based on GPX1 (Hsa)
